Set: The citric acid (TCA) cycle and respiratory electron transport
Species: Homo sapiens
Database: Harmonizome dataset Reactome Pathways
Link: http://www.reactome.org/PathwayBrowser/#/R-HSA-1428517
Set type: pathway
Association: protein-pathway associations from curated pathways
Measurement: association by literature curation

Genes (134):
- COX5B (cytochrome c oxidase subunit 5B)
- IDH3A (isocitrate dehydrogenase (NAD(+)) 3 catalytic subunit alpha)
- DLAT (dihydrolipoamide S-acetyltransferase)
- PDK4 (pyruvate dehydrogenase kinase 4)
- ATP5MC3 (ATP synthase membrane subunit c locus 3)
- COX14 (cytochrome c oxidase assembly factor COX14)
- LDHA (lactate dehydrogenase A)
- NDUFS5 (NADH:ubiquinone oxidoreductase subunit S5)
- NDUFA2 (NADH:ubiquinone oxidoreductase subunit A2)
- NDUFA7 (NADH:ubiquinone oxidoreductase subunit A7)
- OGDH (oxoglutarate dehydrogenase)
- COX7A2L (cytochrome c oxidase subunit 7A2 like)
- ATP5MF (ATP synthase membrane subunit f)
- PDHA1 (pyruvate dehydrogenase E1 subunit alpha 1)
- COX5A (cytochrome c oxidase subunit 5A)
- COX19 (cytochrome c oxidase assembly factor COX19)
- SLC16A8 (solute carrier family 16 member 8)
- NDUFA10 (NADH:ubiquinone oxidoreductase subunit A10)
- DLD (dihydrolipoamide dehydrogenase)
- UQCRC1 (ubiquinol-cytochrome c reductase core protein 1)
- PPARD (peroxisome proliferator activated receptor delta)
- COX7C (cytochrome c oxidase subunit 7C)
- ATP5PF (ATP synthase peripheral stalk subunit F6)
- ATP5F1A (ATP synthase F1 subunit alpha)
- UCP1 (uncoupling protein 1)
- NDUFC1 (NADH:ubiquinone oxidoreductase subunit C1)
- COX6C (cytochrome c oxidase subunit 6C)
- UQCRFS1 (ubiquinol-cytochrome c reductase, Rieske iron-sulfur polypeptide 1)
- NDUFB7 (NADH:ubiquinone oxidoreductase subunit B7)
- PDK2 (pyruvate dehydrogenase kinase 2)
- UQCRQ (ubiquinol-cytochrome c reductase complex III subunit VII)
- ETFDH (electron transfer flavoprotein dehydrogenase)
- UQCRC2 (ubiquinol-cytochrome c reductase core protein 2)
- SUCLG2 (succinate-CoA ligase GDP-forming subunit beta)
- NDUFA11 (NADH:ubiquinone oxidoreductase subunit A11)
- ATP5PD (ATP synthase peripheral stalk subunit d)
- IDH3G (isocitrate dehydrogenase (NAD(+)) 3 non-catalytic subunit gamma)
- NDUFA3 (NADH:ubiquinone oxidoreductase subunit A3)
- PDHX (pyruvate dehydrogenase complex component X)
- ETFB (electron transfer flavoprotein subunit beta)
- NDUFB9 (NADH:ubiquinone oxidoreductase subunit B9)
- COX11 (cytochrome c oxidase copper chaperone COX11)
- ATP5MC2 (ATP synthase membrane subunit c locus 2)
- NDUFA9 (NADH:ubiquinone oxidoreductase subunit A9)
- D2HGDH (D-2-hydroxyglutarate dehydrogenase)
- UQCRB (ubiquinol-cytochrome c reductase binding protein)
- NDUFA5 (NADH:ubiquinone oxidoreductase subunit A5)
- NDUFB8 (NADH:ubiquinone oxidoreductase subunit B8)
- SLC16A1 (solute carrier family 16 member 1)
- NDUFB5 (NADH:ubiquinone oxidoreductase subunit B5)
- ADHFE1 (alcohol dehydrogenase iron containing 1)
- NDUFS8 (NADH:ubiquinone oxidoreductase core subunit S8)
- CS (citrate synthase)
- ATP5PO (ATP synthase peripheral stalk subunit OSCP)
- NDUFS2 (NADH:ubiquinone oxidoreductase core subunit S2)
- ATP5F1E (ATP synthase F1 subunit epsilon)
- COX16 (cytochrome c oxidase assembly factor COX16)
- CYCS (cytochrome c, somatic)
- ATP5F1B (ATP synthase F1 subunit beta)
- NDUFB11 (NADH:ubiquinone oxidoreductase subunit B11)
- SCO1 (synthesis of cytochrome C oxidase 1)
- L2HGDH (L-2-hydroxyglutarate dehydrogenase)
- MPC1 (mitochondrial pyruvate carrier 1)
- IDH3B (isocitrate dehydrogenase (NAD(+)) 3 non-catalytic subunit beta)
- NDUFS4 (NADH:ubiquinone oxidoreductase subunit S4)
- DLST (dihydrolipoamide S-succinyltransferase)
- CYC1 (cytochrome c1)
- NDUFB3 (NADH:ubiquinone oxidoreductase subunit B3)
- ATP5F1D (ATP synthase F1 subunit delta)
- NDUFA8 (NADH:ubiquinone oxidoreductase subunit A8)
- ATP5MC1 (ATP synthase membrane subunit c locus 1)
- UQCR10 (ubiquinol-cytochrome c reductase, complex III subunit X)
- LRPPRC (leucine rich pentatricopeptide repeat containing)
- COX7B (cytochrome c oxidase subunit 7B)
- NDUFS7 (NADH:ubiquinone oxidoreductase core subunit S7)
- NDUFB2 (NADH:ubiquinone oxidoreductase subunit B2)
- NDUFS6 (NADH:ubiquinone oxidoreductase subunit S6)
- IDH2 (isocitrate dehydrogenase (NADP(+)) 2)
- COX6A1 (cytochrome c oxidase subunit 6A1)
- BSG (basigin (Ok blood group))
- RXRA (retinoid X receptor alpha)
- NDUFA13 (NADH:ubiquinone oxidoreductase subunit A13)
- PDHB (pyruvate dehydrogenase E1 subunit beta)
- NDUFAB1 (NADH:ubiquinone oxidoreductase subunit AB1)
- NDUFV3 (NADH:ubiquinone oxidoreductase subunit V3)
- UCP3 (uncoupling protein 3)
- COX6B1 (cytochrome c oxidase subunit 6B1)
- ACO2 (aconitase 2)
- COX20 (cytochrome c oxidase assembly factor COX20)
- SUCLA2 (succinate-CoA ligase ADP-forming subunit beta)
- SLC16A3 (solute carrier family 16 member 3)
- NDUFA1 (NADH:ubiquinone oxidoreductase subunit A1)
- NDUFB4 (NADH:ubiquinone oxidoreductase subunit B4)
- SDHD (succinate dehydrogenase complex subunit D)
- NDUFA12 (NADH:ubiquinone oxidoreductase subunit A12)
- PDP2 (pyruvate dehydrogenase phosphatase catalytic subunit 2)
- PDK1 (pyruvate dehydrogenase kinase 1)
- ATP5PB (ATP synthase peripheral stalk-membrane subunit b)
- COXFA4 (cytochrome c oxidase associated subunit FA4)
- NDUFV1 (NADH:ubiquinone oxidoreductase core subunit V1)
- ATP5F1C (ATP synthase F1 subunit gamma)
- NNT (nicotinamide nucleotide transhydrogenase)
- ATP5ME (ATP synthase membrane subunit e)
- TACO1 (translational activator of cytochrome c oxidase I)
- SCO2 (synthesis of cytochrome C oxidase 2)
- SURF1 (SURF1 cytochrome c oxidase assembly factor)
- NDUFV2 (NADH:ubiquinone oxidoreductase core subunit V2)
- UQCRH (ubiquinol-cytochrome c reductase hinge protein)
- UQCR11 (ubiquinol-cytochrome c reductase, complex III subunit XI)
- NDUFB6 (NADH:ubiquinone oxidoreductase subunit B6)
- MDH2 (malate dehydrogenase 2)
- ATP5MG (ATP synthase membrane subunit g)
- PDPR (pyruvate dehydrogenase phosphatase regulatory subunit)
- SUCLG1 (succinate-CoA ligase GDP/ADP-forming subunit alpha)
- ETFA (electron transfer flavoprotein subunit alpha)
- NDUFS3 (NADH:ubiquinone oxidoreductase core subunit S3)
- NDUFA6 (NADH:ubiquinone oxidoreductase subunit A6)
- FH (fumarate hydratase)
- SDHA (succinate dehydrogenase complex flavoprotein subunit A)
- LDHB (lactate dehydrogenase B)
- NDUFS1 (NADH:ubiquinone oxidoreductase core subunit S1)
- SDHB (succinate dehydrogenase complex iron sulfur subunit B)
- UCP2 (uncoupling protein 2)
- COX4I1 (cytochrome c oxidase subunit 4I1)
- PDK3 (pyruvate dehydrogenase kinase 3)
- MPC2 (mitochondrial pyruvate carrier 2)
- COX18 (cytochrome c oxidase assembly factor COX18)
- PDP1 (pyruvate dehydrogenase phosphatase catalytic subunit 1)
- SDHC (succinate dehydrogenase complex subunit C)
- COX8A (cytochrome c oxidase subunit 8A)
- NDUFB10 (NADH:ubiquinone oxidoreductase subunit B10)
- DMAC2L (distal membrane arm assembly component 2 like)
- NDUFB1 (NADH:ubiquinone oxidoreductase subunit B1)
- NDUFC2 (NADH:ubiquinone oxidoreductase subunit C2)
